microRNA set: G2E3
Species: Homo sapiens
Database: miEAA, NPInter mature

microRNAs (48):
- hsa-miR-106a-3p
- hsa-miR-106b-3p
- hsa-miR-125a-3p
- hsa-miR-1260a
- hsa-miR-1260b
- hsa-miR-132-3p
- hsa-miR-154-3p
- hsa-miR-15b-5p
- hsa-miR-16-1-3p
- hsa-miR-186-3p
- hsa-miR-190b-5p
- hsa-miR-195-3p
- hsa-miR-196b-3p
- hsa-miR-20b-3p
- hsa-miR-2115-3p
- hsa-miR-212-5p
- hsa-miR-221-3p
- hsa-miR-222-3p
- hsa-miR-224-5p
- hsa-miR-25-3p
- hsa-miR-28-3p
- hsa-miR-3198
- hsa-miR-363-5p
- hsa-miR-367-3p
- hsa-miR-370-3p
- hsa-miR-374a-3p
- hsa-miR-374b-3p
- hsa-miR-375-3p
- hsa-miR-383-5p
- hsa-miR-424-5p
- hsa-miR-4294
- hsa-miR-4309
- hsa-miR-4458
- hsa-miR-487a-3p
- hsa-miR-493-3p
- hsa-miR-493-5p
- hsa-miR-497-3p
- hsa-miR-503-3p
- hsa-miR-519d-3p
- hsa-miR-526b-3p
- hsa-miR-548s
- hsa-miR-582-3p
- hsa-miR-607
- hsa-miR-708-3p
- hsa-miR-924
- hsa-miR-92a-1-5p
- hsa-miR-92b-3p
- hsa-miR-93-3p
